Organism: Homo sapiens
Source: Enrichr library Orphanet Augmented 2021
Set type: genes associated with a disease
Resource: http://www.orphadata.org/

Genes (101):
EIF2A PRELID3B NUP58 DNTTIP2 ZNF207 PPP4R3A DDX3X PTBP3 CCNT1 ZBTB11 SINHCAF CHD1 ZBTB21 LSM8 EAF1 R3HCC1L HSPA14 DDX18 PMAIP1 HAUS3 PPP1R15B UBA6 BCLAF1 RLF TMEM161B
DBF4 RNF139 ARL5B UBE2D3 RBM27 POLR1F FAM91A1 MASTL EXOC8 YME1L1 NSUN3 ZBTB33 TGDS ANKRD49 SRSF7 CCDC59 UTP15 CAPZA1 SLC71A1 RABGGTB PIGA PRPF40A PNRC2 ING3 RP2
C3orf38 GNA13 NRAS SDE2 ZNF267 SRSF3 NUP54 DDX21 TFAM FAM76B SFR1 LYSMD3 KANSL2 CTDSPL2 TRA2B ZCCHC8 PLEKHF2 BZW1 SPRTN KRR1 RSL24D1 MYNN MIS12 TMX1 OTULIN
MIER3 DHX15 TMED5 NXT2 RNF138 CCNL1 ZUP1 NOL11 QTRT2 CEBPZ RAP2C VCPKMT ZNF92 SPTY2D1 ETF1 DBR1 SRSF10 KLHL15 SP3 CHUK SUZ12 RINT1 COIL TDG USP16
EBLN2

Set: Paroxysmal nocturnal hemoglobinuria ORPHA:447
